Disease: autosomal dominant distal hereditary motor neuronopathy 2
Species: Xenopus laevis
Database: Alliance of Genome Resources disease annotations
Description: An autosomal dominant distal hereditary motor neuronopathy that is characterized by onset of slowly progressive distal limb weakness and atrophy with onset between 15 to 25 years of age and that has material basis in heterozygous mutation in the gene encoding heat-shock 22-kD protein-8 (HSPB8) on chromosome 12q24.
Identifier: DOID:0111206
Synonyms: autosomal dominant adult spinal muscular atrophy IIA; Charcot-Marie-Tooth disease, spinal, IIA; DHMN2A; distal hereditary motor neuronopathy type 2; distal hereditary motor neuronopathy type 2A; distal hereditary motor neuronopathy, type IIA
Parent terms: is a Charcot-Marie-Tooth disease type 2; is a autosomal dominant distal hereditary motor neuronopathy
Evidence codes: IEA electronic annotation

Associated genes (2):
- hspb8.L (heat shock protein family B (small) member 8 L homeolog): implicated via orthology, IEA based on HSPB8 (Hsa)
- hspb8.S (heat shock protein family B (small) member 8 S homeolog): implicated via orthology, IEA based on HSPB8 (Hsa)
